Transcription factor: Ehmt1 (euchromatic histone methyltransferase 1)
Species: Mus musculus
Database: TFLink, small-scale evidence

Targets (1):
- Ccnd1 (cyclin D1): inferred by curator [TRRUST]; PMID 29087512, 19010785
